GO0000780 condensed nuclear chromosome centromeric region
Homo sapiens, miEAA, miRWalk GO mature

microRNAs (26):
hsa-let-7b-5p, hsa-miR-124-3p, hsa-miR-125b-5p, hsa-miR-128-3p, hsa-miR-130b-3p, hsa-miR-148a-3p, hsa-miR-155-5p, hsa-miR-16-5p, hsa-miR-186-5p, hsa-miR-192-5p, hsa-miR-193b-3p, hsa-miR-196a-5p, hsa-miR-196b-5p, hsa-miR-19b-3p, hsa-miR-204-5p, hsa-miR-21-3p, hsa-miR-215-5p, hsa-miR-24-3p, hsa-miR-27a-3p, hsa-miR-29a-3p, hsa-miR-29c-3p, hsa-miR-32-5p, hsa-miR-450a-1-3p, hsa-miR-590-3p, hsa-miR-92a-3p,
hsa-miR-93-5p
